Organism: Arabidopsis thaliana
Source: Gene Ontology annotations
Aspect: molecular function
Evidence codes: IBA biological aspect of ancestor; IDA direct assay; IEA electronic annotation; IMP mutant phenotype

Genes annotated directly (3):
- AT4G31290 (ChaC-like family protein): enables, IDA PMID:25716890; IEA; IBA
- AT5G26220 (ChaC-like family protein): enables, IDA PMID:24214398; IMP PMID:25716890; IEA; IBA
- AT1G44790 (ChaC-like family protein): enables, IDA PMID:25716890; IEA; IBA

GO term: glutathione specific gamma-glutamylcyclotransferase activity
Catalysis of the reaction: glutathione = 5-oxoproline + L-cysteinylglycine.
Identifier: GO:0061928
Parent terms: is a amidine-lyase activity
